Gene list: pulmonary embolism
Species: Homo sapiens
Database: Harmonizome dataset GWASdb SNP-Disease Associations
Description: An artery disease characterized by a blockage of the main artery of the lung or one of its branches by a substance that has travelled from elsewhere in the body, e.g. a blood clot. (Human Disease Ontology, DOID_9477)
Link: http://jjwanglab.org/gwasdb/gwasdb2/gwasdb2/go_trait/DOID:9477
Set type: disease
Association: gene-disease associations by manual GWAS curation
Measurement: genetic association by data aggregation from genome-wide association and other genetic association studies

Genes (38):
- VKORC1 (vitamin K epoxide reductase complex subunit 1)
- CYP2C9 (cytochrome P450 family 2 subfamily C member 9)
- STX4 (syntaxin 4)
- STX1B (syntaxin 1B)
- ZNF668 (zinc finger protein 668)
- PRSS8 (serine protease 8)
- KAT8 (lysine acetyltransferase 8)
- ZNF646 (zinc finger protein 646)
- BCKDK (branched chain keto acid dehydrogenase kinase)
- SETD1A (SET domain containing 1A, histone lysine methyltransferase)
- FUS (FUS DNA/RNA binding protein)
- PYDC1 (pyrin domain containing 1)
- ITGAL (integrin subunit alpha L)
- CYP4F2 (cytochrome P450 family 4 subfamily F member 2)
- AK4 (adenylate kinase 4)
- ZC3H3 (zinc finger CCCH-type containing 3)
- YEATS4 (YEATS domain containing 4)
- ITGAM (integrin subunit alpha M)
- PLXNA4 (plexin A4)
- ARHGEF28 (Rho guanine nucleotide exchange factor 28)
- FAM228A (family with sequence similarity 228 member A)
- EFEMP1 (EGF-like fibulin extracellular matrix protein 1)
- CHRM3 (cholinergic receptor muscarinic 3)
- DLC1 (DLC1 Rho GTPase activating protein)
- SMIM23 (small integral membrane protein 23)
- PCMTD1 (protein-L-isoaspartate (D-aspartate) O-methyltransferase domain containing 1)
- PAPPA2 (pappalysin 2)
- DNAI3 (dynein axonemal intermediate chain 3)
- FGF14 (fibroblast growth factor 14)
- MGLL (monoglyceride lipase)
- FBXO15 (F-box protein 15)
- RSAD2 (radical S-adenosyl methionine domain containing 2)
- NAALADL2 (N-acetylated alpha-linked acidic dipeptidase like 2)
- CACNA1C (calcium voltage-gated channel subunit alpha1 C)
- CDHR3 (cadherin related family member 3)
- CFL1P1 (cofilin 1 pseudogene 1)
- GRK5 (G protein-coupled receptor kinase 5)
- GGA3 (golgi associated, gamma adaptin ear containing, ARF binding protein 3)
